Activin receptor type IIB (ACVR2B)
Therapeutic Target Database, literature-reported target

Gene: ACVR2B
Synonyms: Activin receptor type2B; Activin receptor type-2B; ACTRIIB; ACTR-IIB
Class: Kinase
EC number: EC 2.7.11.30
Function: Transduces the activin signal from the cell surface to the cytoplasm and is thus regulating many physiological and pathological processes including neuronal differentiation and neuronal survival, hair follicle development and cycling, FSH production by the pituitary gland, wound healing, extracellular matrix production, immunosuppression and carcinogenesis. Activin is also thought to have a paracrine or autocrine role in follicular development in the ovary. Within the receptor complex, the type-2 receptors act as a primary activin receptors (binds activin-A/INHBA, activin-B/INHBB as well as inhibin-A/INHA-INHBA). The type-1 receptors like ACVR1B act as downstream transducers of activin signals. Activin binds to type-2 receptor at the plasma membrane and activates its serine-threonine kinase. The activated receptor type-2 then phosphorylates and activates the type-1 receptor. Once activated, the type-1 receptor binds and phosphorylates the SMAD proteins SMAD2 and SMAD3, on serine residues of the C-terminal tail. Soon after their association with the activin receptor and subsequent phosphorylation, SMAD2 and SMAD3 are released into the cytoplasm where they interact with the common partner SMAD4. This SMAD complex translocates into the nucleus where it mediates activin-induced transcription. Inhibitory SMAD7, which is recruited to ACVR1B through FKBP1A, can prevent the association of SMAD2 and SMAD3 with the activin receptor complex, thereby blocking the activin signal. Activin signal transduction is also antagonized by the binding to the receptor of inhibin-B via the IGSF1 inhibin coreceptor. Transmembrane serine/threonine kinase activin type-2 receptor forming an activin receptor complex with activin type-1 serine/threonine kinase receptors (ACVR1, ACVR1B or ACVR1c).

Drugs by highest clinical status
Investigative: ACVR2B (antagonist)
